# TIAM2

Organism: Homo sapiens
Source: Harmonizome dataset Pathway Commons Protein-Protein Interactions
Set type: interacting protein
Association: protein-protein associations from low-throughput or high-throughput protein-protein interaction data
Measurement: association by data aggregation

T-cell lymphoma invasion and metastasis 2. This gene encodes a guanine nucleotide exchange factor. A highly similar mouse protein specifically activates ras-related C3 botulinum substrate 1, converting this Rho-like guanosine triphosphatase (GTPase) from a guanosine diphosphate-bound inactive state to a guanosine triphosphate-bound active state. The encoded protein may play a role in neural cell development. Alternatively spliced transcript variants encoding different isoforms have been described. [provided by RefSeq, Jul 2008] (NCBI Entrez Gene Database, 26230)

Genes (29):
- ANXA7 (annexin A7)
- CDC42 (cell division cycle 42)
- DISC1 (DISC1 scaffold protein)
- DNM2 (dynamin 2)
- H2AX (H2A.X variant histone)
- PARD3 (par-3 family cell polarity regulator)
- RAC1 (Rac family small GTPase 1)
- RAC2 (Rac family small GTPase 2)
- RAC3 (Rac family small GTPase 3)
- RHOA (ras homolog family member A)
- RHOB (ras homolog family member B)
- RHOBTB1 (Rho related BTB domain containing 1)
- RHOBTB2 (Rho related BTB domain containing 2)
- RHOC (ras homolog family member C)
- RHOD (ras homolog family member D)
- RHOF (ras homolog family member F, filopodia associated)
- RHOG (ras homolog family member G)
- RHOH (ras homolog family member H)
- RHOJ (ras homolog family member J)
- RHOQ (ras homolog family member Q)
- RHOT1 (ras homolog family member T1)
- RHOT2 (ras homolog family member T2)
- RHOU (ras homolog family member U)
- RHOV (ras homolog family member V)
- RNF2 (ring finger protein 2)
- SH3GL2 (SH3 domain containing GRB2 like 2, endophilin A1)
- TK1 (thymidine kinase 1)
- TNIK (TRAF2 and NCK interacting kinase)
- UFD1 (ubiquitin recognition factor in ER associated degradation 1)

Link: http://www.ncbi.nlm.nih.gov/gene/26230
